Organism: Caenorhabditis elegans
Source: WormBase development annotations

Genes expressed at this stage: WBPaper00040986 (80):
alr-1, ama-1, attf-4, B0310.2, C25D7.10, C50F7.5, cdc-5L, ceh-16, ceh-21, ceh-32, ceh-36, ceh-41, ceh-43, ceh-6, cep-1, cnd-1, dhhc-10, die-1, dpl-1, dpy-31, dsl-1, eef-1A.1, egl-27, egl-5, elt-1,
elt-6, eor-1, F16B12.6, F21D5.9, fkh-4, gadr-1, ges-1, glp-1, hlh-16, hlh-3, lin-11, lin-26, lin-32, lin-39, lsy-27, mab-5, madf-10, mep-1, mir-57, mnm-2, moe-3, myrf-2, nfyb-1, nhr-171, nhr-2,
nhr-23, nhr-25, nhr-49, nhr-67, nhr-68, nhr-69, pal-1, pbrm-1, pgp-3, pha-4, pros-1, R144.3, rad-54.L2, rbm-26, saeg-2, sdz-28, sma-9, sup-37, swsn-7, T22C8.3, tbx-11, tbx-35, tbx-8, tbx-9, tlp-1,
tps-2, ttx-3, unc-130, vab-7, zip-8

Life stage: 289 min post first-cleavage Ce
The time period encompassing the 289th minute post first cleavage at 20 Centigrade with respect to Sulston's lineage tree.
Identifier: WBls:0000400
Parent terms: is a occurrent; is a C. elegans life stage occurring during gastrulation; part of gastrulating embryo Ce
